Organism: Caenorhabditis elegans
Source: Gene Ontology annotations
Aspect: biological process
Evidence codes: IBA biological aspect of ancestor; NAS non-traceable author statement

Genes annotated directly (11):
- rpac-19 (putative DNA-directed RNA polymerases I and III subunit RPAC2): involved in, NAS PMID:36941254; IBA
- rpac-40 (DNA-directed RNA polymerases I and III subunit RPAC1): involved in, NAS PMID:36941254
- rpb-10 (DNA-directed RNA polymerases I, II, and III subunit RPABC5): involved in, NAS PMID:36941254
- rpb-12 (DNA-directed RNA polymerases I, II, and III subunit RPABC4): involved in, NAS PMID:36941254
- rpb-5 (DNA-directed RNA polymerases I, II, and III subunit RPABC1): involved in, NAS PMID:36941254; IBA
- rpb-6 (putative DNA-directed RNA polymerases I, II, and III subunit RPABC2): involved in, NAS PMID:36941254
- rpb-8 (putative DNA-directed RNA polymerases I, II, and III subunit RPABC3): involved in, NAS PMID:36941254
- rpoa-1 (DNA-directed RNA polymerase I subunit RPA1;DNA-directed RNA polymerase subunit): involved in, NAS PMID:36941254
- rpoa-12 (DNA-directed RNA polymerase subunit): involved in, NAS PMID:36941254
- rpoa-2 (DNA-directed RNA polymerase I subunit RPA2 homolog): involved in, NAS PMID:36941254; IBA
- rpoa-49 (RNA polymerase I associated factor, A49-like protein): involved in, NAS PMID:36941254; IBA

Complexes and other annotated entities (1):
- DNA-directed RNA polymerase I complex: involved in, NAS PMID:36941254

GO term: transcription elongation by RNA polymerase I
The extension of an RNA molecule after transcription initiation and promoter clearance at an RNA polymerase I specific promoter by the addition of ribonucleotides catalyzed by RNA polymerase I.
Identifier: GO:0006362
Synonyms: RNA elongation from Pol I promoter; transcription elongation from RNA polymerase I promoter
Parent terms: is a DNA-templated transcription elongation; part of transcription by RNA polymerase I
